Organism: Homo sapiens
Source: miEAA, miRWalk GO mature

microRNAs (52):
hsa-miR-148a-3p, hsa-miR-197-3p, hsa-miR-23b-3p, hsa-miR-93-3p, hsa-miR-324-5p, hsa-miR-192-5p, hsa-miR-125b-5p, hsa-miR-455-3p, hsa-miR-338-3p, hsa-miR-222-3p, hsa-miR-155-5p, hsa-miR-186-5p, hsa-miR-484, hsa-miR-1226-3p, hsa-miR-326, hsa-miR-20a-5p, hsa-miR-204-5p, hsa-miR-877-3p, hsa-miR-22-3p, hsa-let-7b-5p, hsa-miR-221-3p, hsa-miR-378a-3p, hsa-miR-615-3p, hsa-miR-331-3p, hsa-miR-1229-3p,
hsa-miR-93-5p, hsa-miR-182-5p, hsa-miR-218-5p, hsa-miR-215-5p, hsa-miR-125a-5p, hsa-miR-21-5p, hsa-miR-92a-3p, hsa-miR-99b-3p, hsa-miR-340-5p, hsa-miR-335-5p, hsa-miR-29b-3p, hsa-miR-30a-5p, hsa-miR-196a-5p, hsa-miR-10a-5p, hsa-miR-375-3p, hsa-miR-342-5p, hsa-miR-1301-3p, hsa-miR-98-5p, hsa-miR-339-5p, hsa-miR-96-5p, hsa-miR-124-3p, hsa-miR-148b-3p, hsa-miR-26b-5p, hsa-miR-378a-5p, hsa-miR-1-3p,
hsa-miR-106b-5p, hsa-miR-17-5p

microRNA set: GO0005929 cilium
